Axenfeld-Rieger syndrome type 3
Caenorhabditis elegans, Alliance of Genome Resources disease annotations

An Axenfeld-Rieger characterized by an anteriorly displaced Schwalbe line, the presence of another ocular anomaly (hypoplasia of iris stroma, corectopia, or iridocorneal adhesions), and nonocular anomalies including maxillary hypoplasia, hypodontia, microdontia, protuberant periumbilical skin, sensorineural hearing loss, and congenital cardiac or renal anomalies syndrome that has material basis in heterozygous mutation in the FOXC1 gene on chromosome 6p25.

Identifier: DOID:0110122
Synonyms: anterior chamber cleavage syndrome; anterior segment mesenchymal dysgenesis; Axenfeld-Rieger anomaly with cardiac defects and/or sensorineural hearing loss; RIEG3; Rieger syndrome type 3
Parent terms: is a Axenfeld-Rieger syndrome
Evidence codes: IEA electronic annotation

Associated genes (1):
- dbl-1 (Protein dbl-1): implicated via orthology, IEA based on Bmp4 (Mmu)
